Organism: Bos taurus
Source: Gene Ontology annotations
Aspect: cellular component
Evidence codes: IEA electronic annotation

Genes annotated directly (1):
- LAS1L: part of, IEA

GO term: Las1 complex
A four subunit complex, that comprises all the necessary RNA processing enzymes (endonuclease, polynucleotide kinase, and exonuclease) to mediate 'cistronic rRNA transcript ITS2 (internal transcribed spacer) cleavage' (GO:0000448).
Identifier: GO:0090730
Parent terms: is a endoribonuclease complex; is a protein kinase complex; is a exoribonuclease complex; part of cytosol
